# cardiac muscle necrosis

Organism: Mus musculus
Source: Mouse Genome Informatics, Mammalian Phenotype annotations of single-gene genotypes

morphological changes resulting from pathological death of cardiomyocytes or a portion of the cardiac muscle tissue; usually due to irreversible damage

Genes whose perturbation gives this phenotype (4):
- Mto1 (mitochondrial tRNA translation optimization 1): Mto1<Gt(G019A03)Wrst>/Mto1<Gt(G019A03)Wrst> PMID:25506927
- Mylk3 (myosin light chain kinase 3): Mylk3<tm1Jtst>/Mylk3<+> PMID:20943660
- Sgca (sarcoglycan, alpha (dystrophin-associated glycoprotein)): Sgca<tm1Kcam>/Sgca<tm1Kcam> PMID:21890494
- Sgcd (sarcoglycan, delta (dystrophin-associated glycoprotein)): Sgcd<tm1Mcn>/Sgcd<tm1Mcn> PMID:23695275

Further genes annotated to more specific terms (20):
Ppara, Npr1, Dmd, Des, Ighmbp2, Sod1, Tgfb1, Sgcb, Hmox1, Med30, Sod2, Commd9, Ppp1r13l, Spta1, Sgcg, Slc2a4, Lmna, Xbp1, Myh6, Mrtfa

Identifier: MP:0010632
Synonyms: cardiomyocyte necrosis; necrotic cardiac muscle
Parent terms: is a abnormal cardiac muscle tissue morphology
Child terms with annotated genes: myocardium necrosis (21)
